Gene list: lipid phosphorylation
Species: Homo sapiens
Database: Harmonizome dataset GO Biological Process Annotations 2023
Description: The process of introducing one or more phosphate groups into a lipid, any member of a group of substances soluble in lipid solvents but only sparingly soluble in aqueous solvents. (Gene Ontology, GO_0046834)
Link: http://amigo.geneontology.org/amigo/term/GO_0046834
Set type: biological process
Association: gene-biological process associations from curated gene annotations
Measurement: association by literature curation

Genes (10):
DGKA, DGKB, DGKD, DGKE, DGKG, DGKH, DGKI, DGKK, DGKQ, DGKZ
